# nua4 histone acetyltransferase complex

Organism: Homo sapiens
Source: Harmonizome dataset COMPARTMENTS Text-mining Protein Localization Evidence Scores
Set type: cellular component
Association: protein-cellular component associations from automated text-mining of biomedical literature
Measurement: association by text-mining

A complex having histone acetylase activity on chromatin, as well as ATPase, DNA helicase and structural DNA binding activities. The complex is thought to be involved in double-strand DNA break repair. Subunits of the human complex include HTATIP/TIP60, TRRAP, RUVBL1, BUVBL2, beta-actin and BAF53/ACTL6A. In yeast, the complex has 13 subunits, including the catalytic subunit Esa1 (homologous to human Tip60). (Gene Ontology, GO_0035267)

Genes (86):
KAT5, EP400, MRGBP, DMAP1, TRRAP, MORF4L2, H4C12, H4C11, H4C9, H4C8, H4C14, H4C15, H4C4, H4C5, H4C6, H4C2, H4C3, H4C1, H4C16, H4C13, SRRT, SRCAP, YEATS4, ISCA2, H2AC20,
H2AC19, H2AC18, SMARCC1, BDP1, SUDS3, RUVBL1, HINT1, SETD2, H2AX, TADA3, TRIM10, GLYATL1, TRIM26, TRIM15, TBX2, KDM5C, SMARCA2, SMG1, ING1, RUVBL2, MORF4, ACTR3B, SMARCA4, ING3, OFD1,
ATM, KSR1, TBX5, NPAT, VPS72, H2AZ1, DNMT1, SMARCA1, TP53, SIRT2, SIRT3, UBE2N, SIRT7, SIRT4, H2AC7, H2AJ, H2AC12, H2AC14, H2AC17, SIRT5, H2AC11, GLI2, MACROH2A2, H2AZ2, H2AC8,
H2AC4, H2AB1, H2AB2, MACROH2A1, PRKDC, TPR, SIRT6, H3-7, H3-3B, H3-3A, SIRT1
